Transcription factor: ZNF284 (zinc finger protein 284)
Species: Homo sapiens
Database: ChEA3 tissue library, lung
Content: genes co-expressed with the factor in samples of this tissue

Co-expressed genes (300):
ALG14, CELF5, OPRK1, SLC25A48, GCM1, ZNF66, RP11-350G24.2, CDKL1, FOXB1, AC083899.1, CTD-2062F14.2, ZNF285, RPS2P45, NOVA1, GPLD1, ANKS4B, FAM76A, FAM110D, RND2, CPEB1, ABC7-42418200C9.1, SYCP3, EMX2, PPIAL4G, RP11-628J14.1,
RPS3AP46, GPR35, MSX1, ADPRHL1, CCNDBP1, KB-1980E6.2, SCLY, IBA57, ADRB1, TCEANC, MTHFD2P1, SFI1, RIPPLY3, SYT12, LGI1, SPMIP5, SLC4A1, ADAMTS18, ICA1L, BAG4, NIFKP4, TBR1, GRIA4, RP11-503N18.5, IL1RAPL1,
HINT3, CELF4, PPIL6, PCDHGB6, SERAC1, CCL16, RPLP0P2, BCL10, AC004386.4, MOBP, ZNF688, POM121L9P, AFMID, CRB1, OR8B5P, MICA, TEDDM1, ARK2C, DSTNP1, CSF2RA, TMPRSS11B, MIR9-1HG, ATP8A2, AC002429.5, AMER3,
GAN, SLITRK2, FKBP9P1, TLCD2, ST8SIA1, RP1-296G17.3, AC008686.1, HS3ST3B1, RP5-928E24.4, ZNF286B, PCBD2, TCEANC2, CNR2, FANCD2, TRMT9B, DPP6, ASGR1, SLC26A4, ZNF578, FUT2, SENP2, AICDA, LILRA5, ZNF492, TMEM41A,
SIX3, SCUBE1, CICP27, PGBD4, SIAE, ZNF414, MAPKBP1, NPFFR1, SLC5A5, TSPAN10, DAW1, BROX, ZSWIM1, BPNT1, RHD, SRGAP2B, MYH7B, GPATCH2, RASA4B, NKAP, FBXO48, ZNF333, IFNL3P1, ZNF3, SUZ12P1,
ARIH1, CCNC, BLTP3A, KCNMB4, TTI2, FIS1, GTF2IRD2, CFAP251, STAR, C5orf63, UBE3D, AC074141.3, FGF18, SLC30A7, RPS6P21, PCDHB1, USF1, PPARA, MAS1, KLLN, TRIM72, ZNF268, HMGN1P14, LYPD4, DNAJB5P1,
MDGA2, EXOSC6, PRKN, PSPN, PEAK3, RP1-34L19.1, WDR31, RP11-329N22.2, KIN, NUGGC, CDH4, PTCH2, EFR3B, SLC24A4, RP11-333E13.4, ZFR2, S1PR3, USP27X, DCAKD, DACT3, RP11-638L3.4, ANKRD62, RNF150, MIGA1, KLF15,
ANKS1B, AC091493.1, MON1B, CNGB1, RP11-354K4.1, CHAF1B, CTD-2369P2.10, ZNF320, KXD1, SULT1A1, MAPK9, AC098614.2, ZNF483, XYLT2, TMEM107, GSTO2, SLC25A45, PAK5, SLC15A1, PSD4, PTGIR, DPF3, SCRG1, FOXP2, RP11-123C21.2,
SLC16A10, CRX, MEIOC, MARCKSL1P2, AQR, ZNF835, AMT, DNAL1, ERLIN2, PGPEP1, FKRP, RP11-229P13.2, EBF1, FMR1, KIF3B, RP11-252A24.2, LRRC2, DBP, GNPTAB, AKIP1, ANKRD34A, ARGFXP1, ZNF638, AP1M1, RTCA,
BCDIN3D, NTNG2, SRARP, GDF7, LRRC37A, H4C11, CTC1, ZNF781, MS4A10, HAUS5, UBTFL11, RAD52, RP11-473P24.2, DDX19A, H2BC26, EFCAB12, ELAVL3, OAZ3, PXYLP1, ANKRD13D, TMEM130, RP5-994D16.11, PROSER3, FOXI2, GPR137C,
AC007040.11, AC092638.2, CACNA1E, ZNF705D, TMEM120B, ANKRD30B, SUMO2P17, ZSCAN5A, HAUS2, H3C12, NPHP1, H2AC7, STRN3, C3orf70, YEATS2, LMX1A, CRIPT, FGF8, H2AC12, DDX25, OSBPL10, ZNF652, SATB2, TAF8, SKIDA1,
FEM1A, NT5DC3, ZNF277, KCNJ3, TTC39C, RSRC1, H4C2, ADGRD2, ZNF557, H2BC3, XPNPEP3, MMS22L, SPIB, LCE1B, CTC-479C5.12, GPR85, PLEKHJ1, SLC28A2, MARVELD3, ETV3, MS4A2, SLC1A6, VPS53, RP11-551L14.4, RP11-570L14.1
